Gene set: Trisomy 13
Species: Homo sapiens
Database: Enrichr library Rare Diseases AutoRIF Gene Lists
Set type: genes associated with a disease
Resource: https://amp.pharm.mssm.edu/geneshot/

Genes (139):
- ABL1 (ABL proto-oncogene 1, non-receptor tyrosine kinase)
- ACR (acrosin)
- ADAM12 (ADAM metallopeptidase domain 12)
- AFM (afamin)
- AFP (alpha fetoprotein)
- AGA (aspartylglucosaminidase)
- ANG (angiogenin)
- APOE (apolipoprotein E)
- ASMTL (acetylserotonin O-methyltransferase like)
- ASXL1 (ASXL transcriptional regulator 1)
- BAD (BCL2 associated agonist of cell death)
- BAX (BCL2 associated X, apoptosis regulator)
- BCOR (BCL6 corepressor)
- BCR (BCR activator of RhoGEF and GTPase)
- BOK (BCL2 family apoptosis regulator BOK)
- C3 (complement C3)
- CALB1 (calbindin 1)
- CALB2 (calbindin 2)
- CCK (cholecystokinin)
- CCS (copper chaperone for superoxide dismutase)
- CD19 (CD19 molecule)
- CD2 (CD2 molecule)
- CD22 (CD22 molecule)
- CD33 (CD33 molecule)
- CD34 (CD34 molecule)
- CD4 (CD4 molecule)
- CD5 (CD5 molecule)
- CD7 (CD7 molecule)
- CD79A (CD79a molecule)
- CEBPZ (CCAAT enhancer binding protein zeta)
- CGA (glycoprotein hormones, alpha polypeptide)
- CHAT (choline O-acetyltransferase)
- CHD7 (chromodomain helicase DNA binding protein 7)
- CHIA (chitinase acidic)
- CLPS (colipase)
- COIL (coilin)
- COL1A1 (collagen type I alpha 1 chain)
- COL4A2 (collagen type IV alpha 2 chain)
- COL6A1 (collagen type VI alpha 1 chain)
- COL6A3 (collagen type VI alpha 3 chain)
- CPM (carboxypeptidase M)
- CRIPTO (cripto, EGF-CFC family member)
- CSF2RA (colony stimulating factor 2 receptor subunit alpha)
- CST1 (cystatin SN)
- CTNS (cystinosin, lysosomal cystine transporter)
- DCT (dopachrome tautomerase)
- DHCR7 (7-dehydrocholesterol reductase)
- DISP1 (dispatched RND transporter family member 1)
- DNAI3 (dynein axonemal intermediate chain 3)
- DOLK (dolichol kinase)
- ELN (elastin)
- ESD (esterase D)
- ETV6 (ETS variant transcription factor 6)
- FGF9 (fibroblast growth factor 9)
- FGR (FGR proto-oncogene, Src family tyrosine kinase)
- FLT1 (fms related receptor tyrosine kinase 1)
- FLT3 (fms related receptor tyrosine kinase 3)
- FLT4 (fms related receptor tyrosine kinase 4)
- FOXA2 (forkhead box A2)
- FRY (FRY microtubule binding protein)
- GAN (gigaxonin)
- GATC (glutamyl-tRNA amidotransferase subunit C)
- GK (glycerol kinase)
- GLI2 (GLI family zinc finger 2)
- GLI3 (GLI family zinc finger 3)
- GNRH1 (gonadotropin releasing hormone 1)
- HP (haptoglobin)
- IGF2 (insulin like growth factor 2)
- IHH (Indian hedgehog signaling molecule)
- INS (insulin)
- IVD (isovaleryl-CoA dehydrogenase)
- KDR (kinase insert domain receptor)
- KIN (Kin17 DNA and RNA binding protein)
- KIT (KIT proto-oncogene, receptor tyrosine kinase)
- LAMA1 (laminin subunit alpha 1)
- LAMA3 (laminin subunit alpha 3)
- LGALS13 (galectin 13)
- LPA (lipoprotein(a))
- LYVE1 (lymphatic vessel endothelial hyaluronan receptor 1)
- MAL (mal, T cell differentiation protein (MAL blood group))
- MKS1 (MKS transition zone complex subunit 1)
- MOS (MOS proto-oncogene, serine/threonine kinase)
- MPI (mannose phosphate isomerase)
- MYB (MYB proto-oncogene, transcription factor)
- NODAL (nodal growth differentiation factor)
- NOTO (notochord homeobox)
- NPM1 (nucleophosmin 1)
- NRAS (NRAS proto-oncogene, GTPase)
- OFD1 (OFD1 centriole and centriolar satellite protein)
- OSCAR (osteoclast associated Ig-like receptor)
- OTC (ornithine transcarbamylase)
- PAH (phenylalanine hydroxylase)
- PALM (paralemmin)
- PCCA (propionyl-CoA carboxylase subunit alpha)
- PDC (phosducin)
- PDPN (podoplanin)
- PELO (pelota mRNA surveillance and ribosome rescue factor)
- PGD (phosphogluconate dehydrogenase)
- PGF (placental growth factor)
- PIP (prolactin induced protein)
- PKD2 (polycystin 2, transient receptor potential cation channel)
- PKHD1 (PKHD1 ciliary IPT domain containing fibrocystin/polyductin)
- PMP22 (peripheral myelin protein 22)
- POLE (DNA polymerase epsilon, catalytic subunit)
- POSTN (periostin)
- PPP2R3B (protein phosphatase 2 regulatory subunit B''beta)
- PROX1 (prospero homeobox 1)
- PSMB11 (proteasome subunit beta 11)
- PTCH1 (patched 1)
- PTER (phosphotriesterase related)
- PTN (pleiotrophin)
- RAD51C (RAD51 paralog C)
- REN (renin)
- RHOA (ras homolog family member A)
- RIOX2 (ribosomal oxygenase 2)
- RUNX1 (RUNX family transcription factor 1)
- SACS (sacsin molecular chaperone)
- SCD (stearoyl-CoA desaturase)
- SCT (secretin)
- SHH (sonic hedgehog signaling molecule)
- SIX3 (SIX homeobox 3)
- SOX1 (SRY-box transcription factor 1)
- SOX2 (SRY-box transcription factor 2)
- SP1 (Sp1 transcription factor)
- SPART (spartin)
- SPR (sepiapterin reductase)
- SPRY2 (sprouty RTK signaling antagonist 2)
- SRI (sorcin)
- SRSF2 (serine and arginine rich splicing factor 2)
- SRY (sex determining region Y)
- SYP (synaptophysin)
- TAT (tyrosine aminotransferase)
- TGIF1 (TGFB induced factor homeobox 1)
- TMEM67 (transmembrane protein 67)
- UBC (ubiquitin C)
- VIM (vimentin)
- VIP (vasoactive intestinal peptide)
- WT1 (WT1 transcription factor)
- ZIC2 (Zic family zinc finger 2)
